# UMP catabolic process

Organism: Macaca mulatta
Source: Gene Ontology annotations
Aspect: biological process
Evidence codes: IEA electronic annotation

The chemical reactions and pathways resulting in the breakdown of UMP, uridine monophosphate.

Genes annotated directly: involved in, IEA (7):
- DPYD (dihydropyrimidine dehydrogenase)
- DPYS (dihydropyrimidinase)
- NT5C (5', 3'-nucleotidase, cytosolic)
- NT5M (5',3'-nucleotidase, mitochondrial)
- UPB1 (beta-ureidopropionase 1)
- UPP1 (uridine phosphorylase 1)
- UPP2 (uridine phosphorylase 2)

Identifier: GO:0046050
Synonyms: UMP breakdown; UMP catabolism; UMP degradation
Parent terms: is a pyrimidine ribonucleoside monophosphate catabolic process; is a pyrimidine ribonucleotide catabolic process; is a UMP metabolic process
